# breast cancer

Organism: Caenorhabditis elegans
Source: Alliance of Genome Resources disease annotations
Evidence codes: IEA electronic annotation

An organ system cancer that originates in the mammary gland.

Associated genes (322):
- aak-1: implicated via orthology, IEA based on PRKAA1 (Hsa)
- aak-2: implicated via orthology, IEA based on PRKAA1 (Hsa)
- acn-1 (Inactive angiotensin-converting enzyme-related protein): implicated via orthology, IEA based on ACE (Hsa)
- acs-17: implicated via orthology, IEA based on ACSL3 (Hsa) | marker via orthology, IEA based on ACSL3 (Hsa)
- acs-4: marker via orthology, IEA based on ACSL3 (Hsa) | implicated via orthology, IEA based on ACSL3 (Hsa)
- adm-2: implicated via orthology, IEA based on ADAM28 (Hsa)
- adsl-1: marker via orthology, IEA based on Adsl (Rno); IEA based on ADSL (Hsa)
- age-1: implicated via orthology, IEA based on PIK3CA (Hsa), Pik3ca (Mmu)
- agt-1: implicated via orthology, IEA based on MGMT (Hsa) | marker via orthology, IEA based on MGMT (Hsa)
- air-2: implicated via orthology, IEA based on AURKA (Hsa)
- akt-1: implicated via orthology, IEA based on AKT1 (Hsa)
- akt-2: implicated via orthology, IEA based on AKT1 (Hsa)
- apr-1: implicated via orthology, IEA based on Apc (Mmu)
- asfl-1: marker via orthology, IEA based on ASF1B (Hsa)
- asp-4: implicated via orthology, IEA based on CTSD (Hsa)
- atm-1: implicated via orthology, IEA based on ATM (Hsa)
- bag-1: marker via orthology, IEA based on BAG1 (Hsa)
- bcas-2 (Pre-mRNA-splicing factor SPF27): implicated via orthology, IEA based on BCAS2 (Hsa)
- bec-1: marker via orthology, IEA based on BECN1 (Hsa) | implicated via orthology, IEA based on VPS30 (Sce)
- bmk-1 (Kinesin-like protein): implicated via orthology, IEA based on CIN8 (Sce)
- brc-1: implicated via orthology, IEA based on BRCA1 (Hsa); IEA based on BRCA1 (Hsa), Brca1 (Mmu)
- brd-1: implicated via orthology, IEA based on BARD1 (Hsa), Bard1 (Mmu); IEA based on BARD1 (Hsa) | marker via orthology, IEA based on BARD1 (Hsa)
- C01G5.5: marker via orthology, IEA based on AKR1A1 (Hsa)
- C27A7.3: implicated via orthology, IEA based on ENPP2 (Hsa)
- C35D6.4: marker via orthology, IEA based on ZFP36 (Hsa)
- C36B7.2: marker via orthology, IEA based on CDK2 (Hsa)
- C53B4.3: implicated via orthology, IEA based on SLC67A1 (Hsa)
- C54G4.4: marker via orthology, IEA based on CD55 (Hsa)
- cav-1: implicated via orthology, IEA based on CAV1 (Hsa), Cav1 (Mmu) | marker via orthology, IEA based on CAV1 (Hsa)
- cav-2: implicated via orthology, IEA based on CAV1 (Hsa) | marker via orthology, IEA based on CAV1 (Hsa)
- cbs-1: implicated via orthology, IEA based on CYS4 (Sce)
- cbs-2: implicated via orthology, IEA based on CYS4 (Sce)
- ccch-1: marker via orthology, IEA based on ZFP36 (Hsa)
- ccch-2: marker via orthology, IEA based on ZFP36 (Hsa)
- ccch-5: marker via orthology, IEA based on ZFP36 (Hsa)
- cdc-25.1: marker via orthology, IEA based on CDC25C (Hsa)
- cdc-25.3: marker via orthology, IEA based on CDC25C (Hsa)
- cdc-25.4: marker via orthology, IEA based on CDC25C (Hsa)
- cdk-1: marker via orthology, IEA based on CDK1 (Hsa) | implicated via orthology, IEA based on CDK1 (Hsa)
- cdk-12: marker via orthology, IEA based on CDK13 (Hsa)
- cdk-4: marker via orthology, IEA based on CDK4 (Hsa)
- cdk-7 (Cyclin-dependent kinase 7): implicated via orthology, IEA based on KIN28 (Sce)
- cec-1: implicated via orthology, IEA based on CBX7 (Hsa)
- ced-3: implicated via orthology, IEA based on CASP7 (Hsa); IEA based on CASP8 (Hsa) | marker via orthology, IEA based on CASP3 (Hsa)
- ced-9: implicated via orthology, IEA based on BCL2L1 (Hsa)
- ceh-33: marker via orthology, IEA based on SIX1 (Hsa)
- ceh-34: marker via orthology, IEA based on SIX1 (Hsa)
- cgr-1: implicated via orthology, IEA based on SEC14 (Sce)
- chil-11: marker via orthology, IEA based on CHI3L1 (Hsa)
- chil-13: marker via orthology, IEA based on CHI3L1 (Hsa)
- chil-15: marker via orthology, IEA based on CHI3L1 (Hsa)
- chil-17: marker via orthology, IEA based on CHI3L1 (Hsa)
- chil-18: marker via orthology, IEA based on CHI3L1 (Hsa)
- chil-2: marker via orthology, IEA based on CHI3L1 (Hsa)
- chil-23: marker via orthology, IEA based on CHI3L1 (Hsa)
- chil-24: marker via orthology, IEA based on CHI3L1 (Hsa)
- chil-8: marker via orthology, IEA based on CHI3L1 (Hsa)
- chk-2: implicated via orthology, IEA based on CHEK2 (Hsa)
- chkr-2: implicated via orthology, IEA based on CHEK2 (Hsa)
- cht-1: marker via orthology, IEA based on CHI3L1 (Hsa)
- cid-1: marker via orthology, IEA based on TUT4 (Hsa)
- cki-1: implicated via orthology, IEA based on CDKN1B (Hsa)
- cki-2: implicated via orthology, IEA based on CDKN1B (Hsa)
- cks-1 (Cyclin-dependent kinases regulatory subunit): implicated via orthology, IEA based on CKS1 (Sce)
- cnp-2: implicated via orthology, IEA based on MUC1 (Hsa)
- cpr-1: marker via orthology, IEA based on CTSB (Hsa)
- cpr-2: marker via orthology, IEA based on CTSB (Hsa)
- cpr-3: marker via orthology, IEA based on CTSB (Hsa)
- cpr-4 (Cathepsin B-like cysteine proteinase 4): marker via orthology, IEA based on CTSB (Hsa)
- cpr-5: marker via orthology, IEA based on CTSB (Hsa)
- cpr-6: marker via orthology, IEA based on CTSB (Hsa)
- cpr-8: marker via orthology, IEA based on CTSB (Hsa)
- cpr-9: marker via orthology, IEA based on CTSB (Hsa)
- cri-2: marker via orthology, IEA based on TIMP1 (Hsa), TIMP3 (Hsa)
- crn-1: marker via orthology, IEA based on FEN1 (Hsa)
- csp-3: implicated via orthology, IEA based on CASP8 (Hsa)
- cyb-1: implicated via orthology, IEA based on CCNB1 (Hsa) | marker via orthology, IEA based on CCNB1 (Hsa)
- cyb-2.1 (G2/mitotic-specific cyclin-B): marker via orthology, IEA based on CCNB1 (Hsa) | implicated via orthology, IEA based on CCNB1 (Hsa)
- cyb-2.2: implicated via orthology, IEA based on CCNB1 (Hsa) | marker via orthology, IEA based on CCNB1 (Hsa)
- cyd-1: implicated via orthology, IEA based on CCND2 (Hsa)
- cye-1: marker via orthology, IEA based on CCNE1 (Hsa)
- cyp-13A1: implicated via orthology, IEA based on CYP3A4 (Hsa)
- cyp-13A10: implicated via orthology, IEA based on CYP3A4 (Hsa)
- cyp-13A11 (Cytochrome P450): implicated via orthology, IEA based on CYP3A4 (Hsa)
- cyp-13A12: implicated via orthology, IEA based on CYP3A4 (Hsa)
- cyp-13A2: implicated via orthology, IEA based on CYP3A4 (Hsa)
- cyp-13A3 (Putative cytochrome P450 CYP13A3): implicated via orthology, IEA based on CYP3A4 (Hsa)
- cyp-13A4: implicated via orthology, IEA based on CYP3A4 (Hsa)
- cyp-13A5 (Putative cytochrome P450 CYP13A5): implicated via orthology, IEA based on CYP3A4 (Hsa)
- cyp-13A6: implicated via orthology, IEA based on CYP3A4 (Hsa)
- cyp-13A7: implicated via orthology, IEA based on CYP3A4 (Hsa)
- cyp-13A8: implicated via orthology, IEA based on CYP3A4 (Hsa)
- cyp-13B1: implicated via orthology, IEA based on CYP3A4 (Hsa)
- cyp-13B2: implicated via orthology, IEA based on CYP3A4 (Hsa)
- cyp-23A1: implicated via orthology, IEA based on CYP2C19 (Hsa)
- cyp-25A3: implicated via orthology, IEA based on CYP3A4 (Hsa)
- cyp-25A4 (Cytochrome P450): implicated via orthology, IEA based on CYP3A4 (Hsa)
- cyp-29A4 (Cytochrome P450): implicated via orthology, IEA based on CYP19A1 (Hsa)
- cyp-33A1: implicated via orthology, IEA based on CYP2C19 (Hsa)
- cyp-33B1: implicated via orthology, IEA based on CYP2C19 (Hsa)
- cyp-33C1: implicated via orthology, IEA based on CYP2C19 (Hsa)
- cyp-33C11: implicated via orthology, IEA based on CYP2C19 (Hsa)
- cyp-33C12: implicated via orthology, IEA based on CYP2C19 (Hsa)
- cyp-33C2: implicated via orthology, IEA based on CYP2C19 (Hsa)
- cyp-33C3: implicated via orthology, IEA based on CYP2C19 (Hsa)
- cyp-33C4: implicated via orthology, IEA based on CYP2C19 (Hsa)
- cyp-33C5: implicated via orthology, IEA based on CYP2C19 (Hsa)
- cyp-33C6: implicated via orthology, IEA based on CYP2C19 (Hsa)
- cyp-33C7: implicated via orthology, IEA based on CYP2C19 (Hsa)
- cyp-33C8: implicated via orthology, IEA based on CYP2C19 (Hsa)
- cyp-33C9: implicated via orthology, IEA based on CYP2C19 (Hsa)
- cyp-33D1: implicated via orthology, IEA based on CYP2C19 (Hsa)
- cyp-33D3: implicated via orthology, IEA based on CYP2C19 (Hsa)
- cyp-33E1: implicated via orthology, IEA based on CYP2C19 (Hsa)
- cyp-33E2: implicated via orthology, IEA based on CYP2C19 (Hsa)
- cyp-34A1 (CYtochrome P450 family): implicated via orthology, IEA based on CYP2C19 (Hsa)
- cyp-34A10: implicated via orthology, IEA based on CYP2C19 (Hsa)
- cyp-34A2: implicated via orthology, IEA based on CYP2C19 (Hsa)
- cyp-34A5: implicated via orthology, IEA based on CYP2C19 (Hsa)
- cyp-34A6: implicated via orthology, IEA based on CYP2C19 (Hsa)
- cyp-34A7: implicated via orthology, IEA based on CYP2C19 (Hsa)
- cyp-34A8: implicated via orthology, IEA based on CYP2C19 (Hsa)
- cyp-34A9: implicated via orthology, IEA based on CYP2C19 (Hsa)
- cyp-35A1 (CYtochrome P450 family): implicated via orthology, IEA based on CYP2C19 (Hsa)
- cyp-35A2: implicated via orthology, IEA based on CYP2C19 (Hsa)
- cyp-35A3: implicated via orthology, IEA based on CYP2C19 (Hsa)
- cyp-35A4: implicated via orthology, IEA based on CYP2C19 (Hsa)
- cyp-35A5: implicated via orthology, IEA based on CYP2C19 (Hsa)
- cyp-35B1 (CYtochrome P450 family): implicated via orthology, IEA based on CYP2C19 (Hsa)
- cyp-35B2: implicated via orthology, IEA based on CYP2C19 (Hsa)
- cyp-35B3: implicated via orthology, IEA based on CYP2C19 (Hsa)
- cyp-35C1 (CYtochrome P450 family): implicated via orthology, IEA based on CYP2C19 (Hsa)
- cyp-35D1: implicated via orthology, IEA based on CYP2C19 (Hsa)
- cyp-36A1: implicated via orthology, IEA based on CYP2C19 (Hsa)
- dach-1: implicated via orthology, IEA based on CYP2C19 (Hsa)
- daf-12: implicated via orthology, IEA based on VDR (Hsa)
- daf-18: marker via orthology, IEA based on PTEN (Hsa) | implicated via orthology, IEA based on PTEN (Hsa)
- daf-2: marker via orthology, IEA based on IGF1R (Hsa), INSR (Hsa); IEA based on INSR (Hsa) | implicated via orthology, IEA based on IGF1R (Hsa)
- daf-41: marker via orthology, IEA based on PTGES3 (Hsa)
- dbl-1: marker via orthology, IEA based on BMP4 (Hsa), BMP6 (Hsa), BMP7 (Hsa)
- dct-13: marker via orthology, IEA based on ZFP36 (Hsa)
- ddr-2: marker via orthology, IEA based on DDR1 (Hsa)
- dog-1: implicated via orthology, IEA based on BRIP1 (Hsa)
- dpm-1: implicated via orthology, IEA based on DPM1 (Sce)
- egl-15: implicated via orthology, IEA based on FGFR2 (Hsa) | marker via orthology, IEA based on FGFR3 (Hsa)
- egl-17 (uncharacterized protein): marker via orthology, IEA based on FGF8 (Hsa)
- egrh-1: marker via orthology, IEA based on EGR1 (Hsa), Egr1 (Rno)
- egrh-2: marker via orthology, IEA based on EGR1 (Hsa), Egr1 (Rno)
- eif-3.H: implicated via orthology, IEA based on EIF3H (Hsa)
- enpp-1 (Ectonucleotide pyrophosphatase/phosphodiesterase C27A7.1;NUC domain-containing protein): implicated via orthology, IEA based on ENPP2 (Hsa)
- epg-7: implicated via orthology, IEA based on RB1CC1 (Hsa)
- ercc-1: implicated via orthology, IEA based on ERCC1 (Hsa)
- exo-3: implicated via orthology, IEA based on APEX1 (Hsa)
- F10E7.11: marker via orthology, IEA based on MIER3 (Hsa) | implicated via orthology, IEA based on MIER3 (Hsa)
- F11E6.8: implicated via orthology, IEA based on Met (Mmu)
- F30F8.9: marker via orthology, IEA based on LETMD1 (Hsa)
- F32H5.1: marker via orthology, IEA based on CTSB (Hsa)
- F38C2.7: marker via orthology, IEA based on ZFP36 (Hsa)
- F38H4.4 (Tyrosine-protein phosphatase domain-containing protein): implicated via orthology, IEA based on PTPN13 (Hsa)
- F49B2.6: marker via orthology, IEA based on LNPEP (Hsa)
- F53F1.2: marker via orthology, IEA based on AKR1A1 (Hsa)
- F55F8.7: implicated via orthology, IEA based on PTPN13 (Hsa)
- F56A4.3: implicated via orthology, IEA based on GSTP1 (Hsa)
- F56A4.4: implicated via orthology, IEA based on GSTP1 (Hsa)
- F56C9.10: marker via orthology, IEA based on BCAS3 (Hsa)
- F59F5.3 (Protein kinase domain-containing protein): marker via orthology, IEA based on CSF1R (Hsa); IEA based on PDGFRB (Hsa)
- fcd-2: marker via orthology, IEA based on FANCD2 (Hsa)
- fshr-1: implicated via orthology, IEA based on LHCGR (Hsa)
- fubl-1: marker via orthology, IEA based on FUBP1 (Hsa)
- fubl-2: marker via orthology, IEA based on FUBP1 (Hsa)
- fubl-3: marker via orthology, IEA based on FUBP1 (Hsa)
- fubl-4: marker via orthology, IEA based on FUBP1 (Hsa)
- gei-8: marker via orthology, IEA based on NCOR2 (Hsa)
- gpx-3: implicated via orthology, IEA based on GPX1 (Hsa)
- gst-1: implicated via orthology, IEA based on GSTP1 (Hsa)
- gst-10: implicated via orthology, IEA based on GSTM1 (Hsa), GSTP1 (Hsa)
- gst-23: implicated via orthology, IEA based on GSTM1 (Hsa), GSTP1 (Hsa)
- gst-25: implicated via orthology, IEA based on GSTP1 (Hsa)
- gst-41: implicated via orthology, IEA based on GSTP1 (Hsa)
- him-10: marker via orthology, IEA based on NUF2 (Hsa)
- hlh-8: implicated via orthology, IEA based on TWIST1 (Hsa)
- hop-1: implicated via orthology, IEA based on PSEN2 (Hsa)
- hpo-19: implicated via orthology, IEA based on CYB5R3 (Hsa)
- jmjd-2 (Lysine-specific demethylase 4): implicated via orthology, IEA based on KDM4B (Hsa); IEA based on KDM4C (Hsa) | marker via orthology, IEA based on KDM4A (Hsa), KDM4B (Hsa)
- jmjd-3.2: marker via orthology, IEA based on KDM6A (Hsa)
- jmjd-5: marker via orthology, IEA based on KDM8 (Hsa)
- jun-1: marker via orthology, IEA based on JUN (Hsa)
- kin-3 (Casein kinase II subunit alpha): marker via orthology, IEA based on CSNK2A1 (Hsa)
- kin-32: implicated via orthology, IEA based on PTK2B (Hsa)
- ksr-1: marker via orthology, IEA based on KSR1 (Hsa)
- ksr-2: marker via orthology, IEA based on KSR1 (Hsa)
- let-23: marker via orthology, IEA based on EGFR (Hsa) | implicated via orthology, IEA based on ERBB2 (Hsa), Erbb2 (Mmu), Erbb2 (Rno)
- let-526: implicated via orthology, IEA based on ARID1A (Hsa)
- let-60: implicated via orthology, IEA based on KRAS (Hsa), Kras (Rno)
- let-756: marker via orthology, IEA based on FGF2 (Hsa)
- lex-1: implicated via orthology, IEA based on YTA7 (Sce)
- lip-1: marker via orthology, IEA based on DUSP1 (Hsa), DUSP6 (Hsa); IEA based on DUSP1 (Hsa) | implicated via orthology, IEA based on DUSP1 (Hsa)
- lsd-1: marker via orthology, IEA based on KDM1A (Hsa); IEA based on Kdm1a (Rno)
- lsy-12: marker via orthology, IEA based on KAT7 (Hsa)
- manf-1: implicated via orthology, IEA based on MANF (Hsa)
- mapk-15: marker via orthology, IEA based on MAPK15 (Hsa)
- mdmh-35 (MitochonDrial interMembrane space protein Homolog): implicated via orthology, IEA based on MDM35 (Sce)
- mec-12 (Detyrosinated tubulin alpha-3 chain): implicated via orthology, IEA based on TUB3 (Sce)
- mec-6: implicated via orthology, IEA based on PON1 (Hsa)
- mek-2: marker via orthology, IEA based on MAP2K1 (Hsa), MAP2K2 (Hsa)
- mel-32: implicated via orthology, IEA based on SHMT1 (Hsa)
- mlt-11: marker via orthology, IEA based on SPINT1 (Hsa)
- mom-2: marker via orthology, IEA based on WNT9A (Hsa)
- mpk-1: marker via orthology, IEA based on MAPK1 (Hsa)
- mre-11: implicated via orthology, IEA based on MRE11 (Sce)
- msh-2 (DNA mismatch repair proteins mutS family domain-containing protein): implicated via orthology, IEA based on MSH2 (Hsa); IEA based on MSH2 (Sce)
- msh-6: implicated via orthology, IEA based on MSH6 (Sce)
- mys-1: marker via orthology, IEA based on KAT5 (Hsa)
- mys-2: marker via orthology, IEA based on KAT8 (Hsa)
- ndk-1: marker via orthology, IEA based on NME1 (Hsa)
- nex-2: marker via orthology, IEA based on ANXA7 (Hsa)
- nhr-2: marker via orthology, IEA based on THRA (Hsa)
- nhr-209: marker via orthology, IEA based on THRB (Hsa)
- nhr-48: implicated via orthology, IEA based on VDR (Hsa)
- npr-9: marker via orthology, IEA based on KISS1R (Hsa)
- oma-1: marker via orthology, IEA based on ZFP36 (Hsa)
- oma-2: marker via orthology, IEA based on ZFP36 (Hsa)
- pak-1: marker via orthology, IEA based on PAK1 (Hsa)
- paqr-1: implicated via orthology, IEA based on ADIPOR1 (Hsa), ADIPOR2 (Hsa)
- paqr-2 (Adiponectin receptor protein): implicated via orthology, IEA based on ADIPOR1 (Hsa), ADIPOR2 (Hsa)
- pcaf-1: marker via orthology, IEA based on KAT2B (Hsa)
- pha-4: implicated via orthology, IEA based on FOXA1 (Hsa)
- phb-1: implicated via orthology, IEA based on PHB1 (Hsa)
- piit-1: marker via orthology, IEA based on SPINT1 (Hsa)
- plc-3: marker via orthology, IEA based on PLCG1 (Hsa)
- pms-2: marker via orthology, IEA based on PMS2 (Hsa)
- poml-2: implicated via orthology, IEA based on PON1 (Hsa)
- poml-3: implicated via orthology, IEA based on PON1 (Hsa)
- poml-4: implicated via orthology, IEA based on PON1 (Hsa)
- pop-1: implicated via orthology, IEA based on TCF7L2 (Hsa)
- pos-1: marker via orthology, IEA based on ZFP36 (Hsa)
- ppm-1.D: implicated via orthology, IEA based on PPM1D (Hsa)
- pup-2: marker via orthology, IEA based on TUT4 (Hsa)
- pvf-1: marker via orthology, IEA based on PDGFA (Hsa)
- R02F2.1: marker via orthology, IEA based on Ccng1 (Rno)
- rac-2: marker via orthology, IEA based on RAC1 (Hsa)
- rad-50: implicated via orthology, IEA based on RAD50 (Sce)
- rad-51: implicated via orthology, IEA based on RAD51 (Hsa); IEA based on RAD51 (Hsa), RAD51 (Sce) | marker via orthology, IEA based on RAD51 (Hsa)
- rad-54.L: implicated via orthology, IEA based on RAD54L (Hsa)
- rbr-2: marker via orthology, IEA based on KDM5A (Hsa), KDM5C (Hsa) | implicated via orthology, IEA based on KDM5B (Hsa)
- rfp-1: implicated via orthology, IEA based on RNF20 (Hsa)
- rho-1: marker via orthology, IEA based on RHOA (Hsa); IEA based on RHOA (Hsa), RHOB (Hsa), RHOC (Hsa)
- rnt-1: marker via orthology, IEA based on RUNX2 (Hsa) | implicated via orthology, IEA based on RUNX3 (Hsa)
- rsf-1: implicated via orthology, IEA based on RASSF1 (Hsa)
- rsp-1: marker via orthology, IEA based on SRSF5 (Hsa)
- rsp-2: marker via orthology, IEA based on SRSF5 (Hsa)
- sek-1: marker via orthology, IEA based on MAP2K3 (Hsa)
- sel-12: implicated via orthology, IEA based on PSEN2 (Hsa)
- sem-5: implicated via orthology, IEA based on GRB2 (Hsa)
- sep-1: implicated via orthology, IEA based on Espl1 (Mmu)
- set-16: marker via orthology, IEA based on KMT2D (Hsa)
- set-28: marker via orthology, IEA based on KMT2E (Hsa), SETD5 (Hsa)
- set-9: marker via orthology, IEA based on SETD5 (Hsa)
- shc-1: marker via orthology, IEA based on SHC1 (Hsa)
- skp-1: implicated via orthology, IEA based on SNW1 (Hsa)
- skpt-1: marker via orthology, IEA based on SKP2 (Hsa)
- sod-2: implicated via orthology, IEA based on SOD2 (Hsa)
- sod-3 (Superoxide dismutase): implicated via orthology, IEA based on SOD2 (Hsa)
- sox-2: implicated via orthology, IEA based on SOX2 (Hsa)
- spe-4: implicated via orthology, IEA based on PSEN2 (Hsa)
- spr-5: marker via orthology, IEA based on KDM1A (Hsa); IEA based on Kdm1a (Rno)
- srp-2: implicated via orthology, IEA based on AGT (Hsa) | marker via orthology, IEA based on AGT (Hsa), SERPINE1 (Hsa)
- srp-6: implicated via orthology, IEA based on AGT (Hsa)
- srp-7: implicated via orthology, IEA based on AGT (Hsa)
- srp-8: implicated via orthology, IEA based on AGT (Hsa) | marker via orthology, IEA based on AGT (Hsa), SERPINE1 (Hsa)
- ssu-1: implicated via orthology, IEA based on SULT1E1 (Hsa); IEA based on SULT1A1 (Hsa)
- sta-1: implicated via orthology, IEA based on STAT3 (Hsa); IEA based on STAT3 (Hsa), Stat1 (Mmu) | marker via orthology, IEA based on STAT1 (Hsa)
- sur-6: implicated via orthology, IEA based on PPP2R2B (Hsa)
- swsn-4: implicated via orthology, IEA based on Smarca4 (Mmu)
- T05H4.4: implicated via orthology, IEA based on CYB5R3 (Hsa)
- T23G5.2 (CRAL-TRIO domain-containing protein T23G5.2): implicated via orthology, IEA based on SEC14 (Sce)
- tag-290: marker via orthology, IEA based on SPINT1 (Hsa)
- tba-1: implicated via orthology, IEA based on TUB3 (Sce)
- tba-2: implicated via orthology, IEA based on TUB3 (Sce)
- tba-4: implicated via orthology, IEA based on TUB3 (Sce)
- tba-7: implicated via orthology, IEA based on TUB3 (Sce)
- tba-8: implicated via orthology, IEA based on TUB3 (Sce)
- tba-9: implicated via orthology, IEA based on TUB3 (Sce)
- tcab-1: marker via orthology, IEA based on WRAP53 (Hsa)
- tes-1: marker via orthology, IEA based on TES (Hsa)
- thk-1: marker via orthology, IEA based on TK1 (Hsa)
- tig-2: marker via orthology, IEA based on BMP7 (Hsa)
- try-3: implicated via orthology, IEA based on F10 (Hsa)
- tsg-101: implicated via orthology, IEA based on TSG101 (Hsa) | marker via orthology, IEA based on TSG101 (Hsa)
- txdc-12.1: marker via orthology, IEA based on AGR2 (Hsa)
- txdc-12.2: marker via orthology, IEA based on AGR2 (Hsa)
- ubr-5: implicated via orthology, IEA based on UBR5 (Hsa)
- ugt-37: implicated via orthology, IEA based on UGT1A1 (Hsa)
- ugt-39: implicated via orthology, IEA based on UGT1A1 (Hsa)
- ugt-40: implicated via orthology, IEA based on UGT1A1 (Hsa)
- ugt-41: implicated via orthology, IEA based on UGT1A1 (Hsa)
- ugt-42: implicated via orthology, IEA based on UGT1A1 (Hsa)
- ugt-52: implicated via orthology, IEA based on UGT1A1 (Hsa)
- ugt-61 (UDP-glucuronosyltransferase): implicated via orthology, IEA based on UGT1A1 (Hsa)
- ugt-62: implicated via orthology, IEA based on UGT1A1 (Hsa)
- unc-85: marker via orthology, IEA based on ASF1B (Hsa)
- utx-1: marker via orthology, IEA based on KDM6A (Hsa)
- ver-1: marker via orthology, IEA based on Flt1 (Rno), KDR (Hsa)
- ver-3: marker via orthology, IEA based on Flt1 (Rno), KDR (Hsa)
- ver-4: marker via orthology, IEA based on Flt1 (Rno), KDR (Hsa)
- W07B8.4: marker via orthology, IEA based on CTSB (Hsa)
- wrn-1: implicated via orthology, IEA based on WRN (Hsa)
- xpd-1: implicated via orthology, IEA based on ERCC2 (Hsa)
- xpo-2: implicated via orthology, IEA based on CSE1 (Sce)
- Y116A8C.19: marker via orthology, IEA based on ZFP36 (Hsa)
- Y116A8C.20: marker via orthology, IEA based on ZFP36 (Hsa)
- Y39G8B.1: marker via orthology, IEA based on AKR1A1 (Hsa)
- Y39G8B.2: marker via orthology, IEA based on AKR1A1 (Hsa)
- Y45G12C.3: implicated via orthology, IEA based on GSTP1 (Hsa)
- Y46B2A.3: implicated via orthology, IEA based on MUC1 (Hsa)
- Y60A9.3: marker via orthology, IEA based on ZFP36 (Hsa)
- Y71G12B.27 (Cyclin-dependent kinases regulatory subunit): implicated via orthology, IEA based on CKS1 (Sce)
- zfh-2: marker via orthology, IEA based on ZFHX3 (Hsa)
- ZK154.4: implicated via orthology, IEA based on EBAG9 (Hsa)
- ZK430.5: implicated via orthology, IEA based on Espl1 (Mmu)
- zmp-5: implicated via orthology, IEA based on MMP1 (Hsa); IEA based on MMP3 (Hsa); IEA based on MMP8 (Hsa) | marker via orthology, IEA based on MMP1 (Hsa), MMP8 (Hsa); IEA based on MMP1 (Hsa)
- zmp-6: implicated via orthology, IEA based on MMP3 (Hsa)

Further genes annotated to more specific terms (101):
abce-1, afd-1, amph-1, arx-4, bir-1, bir-2, C07D8.6, C24A3.4, C56G3.2, cah-5, cbp-1, cdc-25.2, ced-2, ceh-30, ceh-31, ctl-1, ctl-2, ctl-3, cua-1, cyp-44A1, dct-1, dep-1, dlg-1, dre-1, enol-1,
exc-15, exc-5, F21G4.1, F35B3.7, fbxo-11.2, fnci-1, frm-4, hda-1, hda-3, hif-1, hmp-1, hmp-2, K03B8.6, kin-20, kin-4, lin-12, mdl-1, mes-2, mkk-4, mlh-1, mom-5, mthf-1, nex-3, par-4, pbs-1,
pcn-1, pgp-1, pgp-12, pgp-14, pgp-2, pgp-3, pgp-4, pgp-5, pgp-6, pgp-7, pgp-8, pgp-9, pkc-2, pkc-3, plk-1, plk-2, plk-3, pole-1, polh-1, rfs-1, rict-1, rnr-2, rom-5, rtel-1, sek-6,
sem-2, sma-2, src-1, src-2, srdf-2.1, srdf-2.2, T07F12.4, thoc-5, timp-1, top-2, trt-1, try-1, tsp-5, tsp-6, tsp-8, unc-51, wht-1, wht-2, wht-4, wht-5, wht-6, wht-8, Y32F6B.1, ZC443.1, ZK1251.3,
ZK892.4

Identifier: DOID:1612
Synonyms: BRCATA; breast malignant neoplasms; breast malignant tumor; breast malignant tumors; cancer of breast; malignant neoplasm breast
Parent terms: is a organ system cancer; is a Breast Neoplasms
Child terms with annotated genes: female breast cancer (8); HER2 negative breast cancer (7); hormone receptor-positive breast cancer (2); hormone receptor-negative breast cancer (9); male breast cancer (4); breast sarcoma (5); breast carcinoma (151); hereditary breast ovarian cancer syndrome (2)
